Phenotype: abnormal jejunal goblet cell morphology
Species: Mus musculus
Database: Mouse Genome Informatics, Mammalian Phenotype annotations of single-gene genotypes
Description: any structural anomaly of the glandular simple columnar epithelial cell found in the mucosal lining of the jejunum of the small intestine, whose primary function is to secrete gel-forming mucins, the major components of mucus
Identifier: MP:0013798
Synonyms: abnormal jejunum goblet cell morphology
Parent terms: is a abnormal intestinal villus goblet cell morphology

Genes whose perturbation gives this phenotype (1):
- Cldn15 (claudin 15): Cldn15<tm1Sats>/Cldn15<tm1Sats> PMID:18242218
